Set: Cortical dysplasia-focal epilepsy syndrome ORPHA:163681
Species: Homo sapiens
Database: Enrichr library Orphanet Augmented 2021
Set type: genes associated with a disease
Resource: http://www.orphadata.org/

Genes (101):
- LRRC9 (leucine rich repeat containing 9)
- FUT9 (fucosyltransferase 9)
- ELAVL2 (ELAV like RNA binding protein 2)
- FGF13 (fibroblast growth factor 13)
- GRIA4 (glutamate ionotropic receptor AMPA type subunit 4)
- ATCAY (ATCAY kinesin light chain interacting caytaxin)
- CNTNAP2 (contactin associated protein 2)
- CLVS2 (clavesin 2)
- ACTL6B (actin like 6B)
- CELF4 (CUGBP Elav-like family member 4)
- CSRNP3 (cysteine and serine rich nuclear protein 3)
- ZDHHC22 (zDHHC palmitoyltransferase 22)
- SNAP91 (synaptosome associated protein 91)
- SALL3 (spalt like transcription factor 3)
- TMEM179 (transmembrane protein 179)
- SYT4 (synaptotagmin 4)
- RND2 (Rho family GTPase 2)
- UNC79 (unc-79 subunit of NALCN channel complex)
- CACNA1B (calcium voltage-gated channel subunit alpha1 B)
- LIX1 (limb and CNS expressed 1)
- GRID2 (glutamate ionotropic receptor delta type subunit 2)
- CTNND2 (catenin delta 2)
- CUX2 (cut like homeobox 2)
- CCKBR (cholecystokinin B receptor)
- GRM3 (glutamate metabotropic receptor 3)
- SLITRK3 (SLIT and NTRK like family member 3)
- RAB3C (RAB3C, member RAS oncogene family)
- ADCY2 (adenylate cyclase 2)
- PTPN5 (protein tyrosine phosphatase non-receptor type 5)
- ADGRV1 (adhesion G protein-coupled receptor V1)
- NOL4 (nucleolar protein 4)
- IGLON5 (IgLON family member 5)
- IGDCC3 (immunoglobulin superfamily DCC subclass member 3)
- TTYH1 (tweety family member 1)
- DCX (doublecortin)
- VSTM2A (V-set and transmembrane domain containing 2A)
- CECR2 (CECR2 histone acetyl-lysine reader)
- SYN3 (synapsin III)
- KIF5C (kinesin family member 5C)
- AP3B2 (adaptor related protein complex 3 subunit beta 2)
- CADPS (calcium dependent secretion activator)
- FZD3 (frizzled class receptor 3)
- GRIN2B (glutamate ionotropic receptor NMDA type subunit 2B)
- SYNPR (synaptoporin)
- CNTN2 (contactin 2)
- SEMA6A (semaphorin 6A)
- PAK5 (p21 (RAC1) activated kinase 5)
- FAT3 (FAT atypical cadherin 3)
- GRIK3 (glutamate ionotropic receptor kainate type subunit 3)
- CELF3 (CUGBP Elav-like family member 3)
- SOX2 (SRY-box transcription factor 2)
- SLC35F1 (solute carrier family 35 member F1)
- CADM2 (cell adhesion molecule 2)
- NRXN1 (neurexin 1)
- ST8SIA3 (ST8 alpha-N-acetyl-neuraminide alpha-2,8-sialyltransferase 3)
- CNTNAP5 (contactin associated protein family member 5)
- SCG3 (secretogranin III)
- ERC2 (ELKS/RAB6-interacting/CAST family member 2)
- B3GAT1 (beta-1,3-glucuronyltransferase 1)
- ADCYAP1R1 (ADCYAP receptor type I)
- PCDH8 (protocadherin 8)
- ASTN1 (astrotactin 1)
- FRRS1L (ferric chelate reductase 1 like)
- SYT2 (synaptotagmin 2)
- LRRTM1 (leucine rich repeat transmembrane neuronal 1)
- KCNB2 (potassium voltage-gated channel subfamily B member 2)
- LHFPL4 (LHFPL tetraspan subfamily member 4)
- CPLX2 (complexin 2)
- GDAP1L1 (ganglioside induced differentiation associated protein 1 like 1)
- IGSF21 (immunoglobin superfamily member 21)
- TMEM151B (transmembrane protein 151B)
- LRRTM4 (leucine rich repeat transmembrane neuronal 4)
- AMER2 (APC membrane recruitment protein 2)
- DDX25 (DEAD-box helicase 25)
- ELAVL3 (ELAV like RNA binding protein 3)
- CAMKV (CaM kinase like vesicle associated)
- GPM6B (glycoprotein M6B)
- GABRG2 (gamma-aminobutyric acid type A receptor subunit gamma2)
- CCDC177 (coiled-coil domain containing 177)
- GALNT17 (polypeptide N-acetylgalactosaminyltransferase 17)
- NSG2 (neuronal vesicle trafficking associated 2)
- CTNNA2 (catenin alpha 2)
- DPYSL5 (dihydropyrimidinase like 5)
- WNK3 (WNK lysine deficient protein kinase 3)
- RIMS2 (regulating synaptic membrane exocytosis 2)
- KIF1A (kinesin family member 1A)
- LRRC55 (leucine rich repeat containing 55)
- ZMAT4 (zinc finger matrin-type 4)
- UNC5D (unc-5 netrin receptor D)
- NCAN (neurocan)
- SRRM4 (serine/arginine repetitive matrix 4)
- CHRNA4 (cholinergic receptor nicotinic alpha 4 subunit)
- PTPRZ1 (protein tyrosine phosphatase receptor type Z1)
- KCNQ2 (potassium voltage-gated channel subfamily Q member 2)
- CDH8 (cadherin 8)
- TUNAR (transmembrane neural differentiation associated intracellular calcium regulator)
- GABRB3 (gamma-aminobutyric acid type A receptor subunit beta3)
- STMN4 (stathmin 4)
- CELF5 (CUGBP Elav-like family member 5)
- OLFM3 (olfactomedin 3)
- ZIC3 (Zic family zinc finger 3)
